detection of chemical stimulus involved in sensory perception of taste
Canis lupus familiaris, Gene Ontology annotations

The series of events involved in the perception of taste in which a gustatory chemical stimulus is received and converted into a molecular signal.

Identifier: GO:0050912
Synonyms: perception of taste, detection of chemical stimulus; perception of taste, sensory detection of chemical stimulus; perception of taste, sensory transduction of chemical stimulus; sensory detection of chemical stimulus during perception of taste; sensory detection of taste; sensory transduction of chemical stimulus during perception of taste
Parent terms: is a detection of chemical stimulus involved in sensory perception; part of sensory perception of taste
Child terms with annotated genes: detection of chemical stimulus involved in sensory perception of bitter taste (26); detection of chemical stimulus involved in sensory perception of sour taste (1); detection of chemical stimulus involved in sensory perception of sweet taste (2)
Aspect: biological process
Evidence codes: IEA electronic annotation

Genes annotated directly (2):
- FFAR4 (free fatty acid receptor 4): involved in, IEA
- PKD2L1 (polycystin 2 like 1, transient receptor potential cation channel): involved in, IEA

Further genes annotated to more specific terms (28):
A0A8I3P0H2, CA6, CAFA-T2R12, CAFA-T2R2, CAFA-T2R43, CAFA-T2R67, GNAT2, LOC100682759, LOC119874625, LPO, PIGR, RTP1, RTP3, RTP4, RTP5, TAS1R2, TAS1R3, TAS2R1, TAS2R10, TAS2R3, TAS2R38, TAS2R39, TAS2R4, TAS2R40, TAS2R41,
TAS2R42, TAS2R5, TAS2R7
